Organism: Drosophila melanogaster
Source: Alliance of Genome Resources curated wild-type expression

Genes expressed here (1):
- zfh2 (Zn finger homeodomain 2): (larval stage, protein expression) PMID:1426635

Structure: larval serotonergic A6 neuron
Paired ventrolateral serotonergic neuron of abdominal segment A6.
Identifier: FBbt:00003608
Synonyms: abdominal 6 ventro-lateral serotonergic neuron
Parent terms: is a larval abdominal 6 neuron; is a larval serotonergic abdominal neuron
